# Signaling by NOTCH4

Organism: Rattus norvegicus
Source: Reactome, Enrichment Map gene sets
Note: members projected from human orthologs

Genes (3):
- Akt1 (AKT serine/threonine kinase 1)
- Notch4 (notch receptor 4)
- Ywhaz (tyrosine 3-monooxygenase/tryptophan 5-monooxygenase activation protein, zeta)

Identifier: 10187015
